Organism: Homo sapiens
Source: Gene Ontology annotations
Aspect: biological process
Evidence codes: IMP mutant phenotype; ISS sequence or structural similarity; NAS non-traceable author statement

Genes annotated directly (3):
- FOXF1 (forkhead box F1): involved in, IMP PMID:19500772
- HECA (HECA ribonucleoprotein granule regulator): involved in, NAS PMID:11696983
- PCSK5 (proprotein convertase subtilisin/kexin type 5): involved in, ISS PMID:8940009

Further genes annotated to more specific terms (63):
ABCA3 ASCL1 ATP7A BAG6 BLOC1S6 BMP2 BMP4 BMPR2 CCDC39 CCDC40 CEBPA CELSR1 CHI3L1 CLCN2 CLDN18 COL3A1 CRISPLD2 CTSH CTSZ DNAAF1 EPAS1 ERRFI1 FBN1 FGF10 FGF7
FGFR2 FOXJ1 GLI2 GRHL2 HMGCS2 IGFBP5 ITGA3 LOXL3 LTA4H MIR17HG MME NFIB NKX2-1 NPHP3 PDGFA PDPN PHEX PHF14 PKD1 PKDCC PROX1 RBP4 RCN3 SFTPD SHH
SLC23A1 SOX11 SREBF1 STRA6 TBX2 TCF21 TGFB3 VEGFA WFDC2 WNT11 WNT7B YWHAZ ZIC3

GO term: respiratory tube development
The process whose specific outcome is the progression of the respiratory tube over time, from its formation to the mature structure. The respiratory tube is assumed to mean any tube in the respiratory tract.
Identifier: GO:0030323
Parent terms: is a tube development; is a animal organ development
Child terms with annotated genes: lung development (64); bronchus development (2); bronchiole development (1)
